abnormal renal glomerulus morphology
Mus musculus (genes given as human orthologs), Harmonizome dataset MPO Gene-Phenotype Associations

any structural anomaly of the tuft formed of capillary loops and mesangium at the beginning of each nephretic tubule in the kidney that normally function as a filtration unit (Mammalian Phenotype Ontology, MP_0005325)

Link: http://www.informatics.jax.org/searches/Phat.cgi?id=MP:0005325
Set type: phenotype
Association: gene-phenotype associations from phenotyping studies of knockout mice
Measurement: association by various assays depending on phenotype

Genes (215):
ITGA1, PRKDC, PDS5A, FGFR2, IFT172, MGP, MTUS1, XDH, NPHS2, IGF2BP1, AGER, ACE, NCKAP1L, MXI1, TAL1, BMPER, KIT, PTPRO, GADD45B, NR3C2, MGAT5, SLC3A1, PDCD1, ASH1L, TANK,
FRAS1, SGPL1, SPTB, TUSC2, BCL2, IFNG, PTPRC, NOTCH2, SPTA1, BDKRB2, CFI, TRPV1, FCGR2B, COMT, MARK2, WT1, PIK3C2A, WAS, COL18A1, APCS, MAS1, WNT4, PGAP3, RASSF5, MYH9,
RO60, ESRRG, TRPS1, MAFB, ZFP36, HR, PTGS2, TNS1, CEBPB, CD151, LEPR, GPR4, PRDX6, GLIS2, LIMK2, C3, WWTR1, RPL22, CLU, ZDHHC13, ANK1, PKHD1, E2F2, FOXD1, RRM2B,
DKC1, SMAD3, NOS3, GSTK1, TLR8, APOE, RET, NF1, PGM3, DLG1, BMP4, AGA, SYK, HP, BCAM, DNASE1, RASGRP1, AGT, BMP7, PDGFB, CRIM1, MAN2A1, GRM1, FASLG, MGAT2,
CORO1A, STAG1, ASIP, CCNI, SUCO, LZTS2, BAG6, TNIP1, COL4A4, TIPARP, INVS, UROS, IL12RB2, CDKN1A, GNB1L, NPHS1, TCF21, LYN, PKN1, TRAF3IP2, SERPINE1, GAS6, PBX1, CHD2, GOLM1,
HMOX1, ATP7A, BCR, MET, TK1, GADD45A, LCAT, PLCG2, IKZF3, COL4A5, C4A, SIAE, MMP14, ESR1, LEP, SCARF1, SCTR, LGR4, TNFRSF13B, ARID5B, TNS2, FOXC2, CD72, G6PC1, TOP3B,
C1GALT1, MAN2C1, MYO1E, LAMA5, GLB1, GPX7, FAS, CCR2, POLB, TREX1, BHLHE40, ASL, GDNF, C1QA, VEGFA, ABCA1, ADM, CCR1, FGF23, NFE2L2, MTSS1, RELB, LAT, RC3H1, PAX2,
UOX, SALL1, LAMB2, ACTN4, INS, CDKN1C, CD2AP, LMX1B, BCL2L11, GNE, PTPN22, F2RL1, SOCS1, MPV17, UNC93B1, HPRT1, DTX1, WNT11, ARHGDIA, PEX13, PRKCD, FBLN1, ITGA3, COL4A3, KIRREL1,
TIE1, LGMN, REN, CFH, MIR192, CD1D, CDKN2C, SCGB1A1, JAK1, LAMC1, SIRT1, PDSS2, PDGFRB, MTA2, GUSB
